Angiotensin-converting enzyme (ACE)
Therapeutic Target Database, successful target

Gene: SLC33A1
Synonyms: Kininase II; Dipeptidyl carboxypeptidase I; DCP1; DCP; CD143 antigen; CD143; ACE
Class: Glycosylase
EC number: EC 3.2.1.-
Function: Able to inactivate bradykinin, a potent vasodilator. Has also a glycosidase activity which releases GPI-anchored proteins from the membrane by cleaving the mannose linkage in the GPI moiety. Converts angiotensin I to angiotensin II by release of the terminal His-Leu, this results in an increase of the vasoconstrictor activity of angiotensin.

Drugs by highest clinical status
Approved: Moexipril (inhibitor); Enalapril (inhibitor); Ramipril (inhibitor); Temocapril hydrochloride (modulator); Perindopril (inhibitor); Cilazapril (inhibitor); Spirapril (inhibitor); Lisinopril (inhibitor); Deserpidine (inhibitor); Rescinnamine (inhibitor); Delapril (modulator); Captopril (inhibitor); Quinapril (inhibitor); Trandolapril (inhibitor); Enalaprilat (inhibitor); Imidapril (modulator); Benazepril (inhibitor); Hydrochlorothiazide (modulator); Alacepril (modulator); Fosinopril (inhibitor)
Phase 2/3: CONTIGOSIDE B (inhibitor)
Phase 2: Gallopamil (inhibitor)
Phase 1: GW-796406 (modulator)
Discontinued in Phase 2/3: Ilepatril (modulator)
Discontinued in Phase 2: Zabiciprilat (inhibitor); METIAPRIL (inhibitor); UTIBAPRIL (inhibitor); Ceronapril (inhibitor); Idrapril (inhibitor); M-100240 (modulator)
Terminated: DU-1777 (inhibitor); BMS-182657 (modulator); Omapatrilat (modulator); GW-660511 (modulator); SQ-26332 (inhibitor); CGS-30440 (modulator); SCH-54470 (inhibitor)
Investigative: RXP-407 (inhibitor); BRL-36378 (modulator); RIP (inhibitor); lisinopril-tryptophan (inhibitor); Kaempferol-3-O-(2''-O-galloyl)-glucoside (inhibitor); N-Carboxymethyl-N-cyclopentyl-phthalamic acid (inhibitor); RJM-0035-K002 (inhibitor); moexiprilat (modulator); [Cyclopentyl-(2-nitro-benzoyl)-amino]-acetic acid (inhibitor); fasidotrilat (inhibitor); ASTRAGALIN (inhibitor); RB-105 (modulator); BUTEIN (inhibitor); 2-(Acetylamino)-2-Deoxy-a-D-Glucopyranose (inhibitor); LY-292223 (inhibitor); Acetate Ion (inhibitor)
